Organism: Homo sapiens
Source: Enrichr library Virus-Host PPI P-HIPSTer 2020
Set type: human proteins that interact, or are predicted to interact, with a virus or viral protein
Resource: http://phipster.org/

Genes (31):
- BRCA1 (BRCA1 DNA repair associated)
- CHAMP1 (chromosome alignment maintaining phosphoprotein 1)
- CSNK2A1 (casein kinase 2 alpha 1)
- DPPA5 (developmental pluripotency associated 5)
- EGFR (epidermal growth factor receptor)
- EGR1 (early growth response 1)
- ELAVL1 (ELAV like RNA binding protein 1)
- EZR (ezrin)
- FN1 (fibronectin 1)
- GLIS3 (GLIS family zinc finger 3)
- GRB2 (growth factor receptor bound protein 2)
- HNRNPK (heterogeneous nuclear ribonucleoprotein K)
- KIR3DS1 (killer cell immunoglobulin like receptor, three Ig domains and short cytoplasmic tail 1)
- MSN (moesin)
- PCBP2 (poly(rC) binding protein 2)
- PRRC2C (proline rich coiled-coil 2C)
- RAD23B (RAD23 nucleotide excision repair protein B)
- RB1 (RB transcriptional corepressor 1)
- RBL1 (RB transcriptional corepressor like 1)
- RBL2 (RB transcriptional corepressor like 2)
- SMAD3 (SMAD family member 3)
- SQSTM1 (sequestosome 1)
- SRC (SRC proto-oncogene, non-receptor tyrosine kinase)
- STAT1 (signal transducer and activator of transcription 1)
- STAT3 (signal transducer and activator of transcription 3)
- SUMO1 (small ubiquitin like modifier 1)
- SUMO2 (small ubiquitin like modifier 2)
- UBC (ubiquitin C)
- UBD (ubiquitin like modifier D)
- VARS1 (valyl-tRNA synthetase 1)
- VCAM1 (vascular cell adhesion molecule 1)

Set: Human papillomavirus type 108 early protein E7 (gene: E7)
